Organism: Homo sapiens
Source: miEAA, miRPathDB GO Biological process mature

microRNAs (1):
hsa-miR-484

microRNA set: mitochondrion morphogenesis
